Organism: Macaca mulatta
Source: Gene Ontology annotations
Aspect: molecular function
Evidence codes: IBA biological aspect of ancestor; IEA electronic annotation

Genes annotated directly (2):
- EDNRB: enables, IEA; IBA
- EDNRA: enables, IBA; IEA

GO term: endothelin receptor activity
Combining with endothelin and transmitting the signal across the membrane by activating an associated G-protein; promotes the exchange of GDP for GTP on the alpha subunit of a heterotrimeric G-protein complex.
Identifier: GO:0004962
Parent terms: is a G protein-coupled peptide receptor activity
